PMC8933915-12935 2022 2542 MOESM7 ESM.xlsx-unique Genes MDA MET Vs MDA CTR-TAC MET
Homo sapiens, Enrichr library Rummagene kinases

Study: PMC8933915
Set type: gene sets mined from supplementary tables of open-access papers
Resource: https://rummagene.com/

Genes (485):
SELENON, AMN1, INSIG1, LCA5, HAGH, PML, RBMS3, UIMC1, XPO7, TMEM59, DNMT3B, ZBTB5, STX8, CSF2, MLLT11, SAV1, RPL22L1, DHRS7, PIGV, BDH2, SERPINB9, IRF1, GALNT6, OSBPL6, AHR,
OSR2, MORN4, STX7, NEDD1, HINT3, ANKZF1, IL13RA1, ZBTB10, RNF214, GKAP1, YOD1, AOC2, NUAK2, REL, FBXL5, PSMB9, ECSCR, PFDN5, WDTC1, RPS3A, TRAPPC4, LYST, RFPL1, TNFRSF10D, DSTYK,
H1-0, PNPLA7, CNBD2, LGALSL, ARMCX2, TP53INP2, EZH1, MKRN4P, RIN2, GBP2, LSM6, IFIH1, ARID3B, B4GALT3, GAB2, CA9, CAMLG, RNF169, ASB3, CHMP1B, WBP2, TMED1, PPM1K, GBP3, CBFA2T2,
BSDC1, NFKBID, CRAT, BNIP3L, DBP, UHRF2, RGS9, MRPS5, KLHL24, FBLN5, MKRN1, ST8SIA4, MYADM, PDP2, RBM24, ZNF697, COMMD6, HDAC5, ZNF532, PLD3, RORA, BMP2, ABCA1, MRPL34, ANKRD37,
SEZ6L2, DEPDC7, MOGS, CACNB4, IFITM3, GMPR, FEZ2, ORAI3, OGA, SNX33, ARMH4, CD55, UBE2W, PER3, COX17, MSL1, NFYA, NFKBIA, NNMT, UGCG, MEF2D, LEMD2, PDLIM1, RALB, EPS8,
PCGF1, ALDOC, CREM, CCNL1, BACE2, ING1, DNAJC7, FHIP1A, ZDHHC8, PLD6, ARL5B, THRAP3, GADD45B, BUD31, RPL7A, JMY, GALNT3, ARHGEF26, ACOT13, ZNF25, PITPNM2, VPS8, PLAG1, APOBEC3H, OSTF1,
APOBEC3B, RSRC2, WDSUB1, TGOLN2, MIDN, IL17RE, TTC39B, RFPL3, FLOT1, SBF2, NLRP1, SNX5, SPRY2, VAPA, HNRNPK, FBXO3, TPD52L1, TNFRSF11A, RBFOX3, CORO2A, FAM8A1, NIPSNAP1, SINHCAF, ETV6, TCEA3,
TNFRSF10B, FHL2, DCTN3, MYH9, SCAMP1, IL12A, KDM5C, FAH, LTBP4, ZNF184, GPCPD1, TBCA, CSNK1E, RFPL2, CARD19, ERICH2, ADA, VAT1, TTC23, BET1, MED12, FXR2, NAP1L1, STARD4, ARG2,
FOXK1, TM7SF3, OTUD1, SP110, NFKB2, DENND3, LIPG, PTPRO, PROS1, CLK1, CSTA, NDUFA2, P4HA2, PHACTR1, CHRDL1, ATRX, PLAC1, CSF1, CEBPB, H1-10, TNFSF12, KLHL36, IFI27L1, SLC25A27, SEC23A,
VPS33B, CLK3, DOCK2, CNOT8, PNPLA8, TAP1, KLF3, NCEH1, CAPN1, JUP, NFIL3, TMEM238, PRTG, TNFSF12-TNFSF13, TTBK2, TMEM91, ST3GAL5, DPP4, RFFL, COX10, HADHB, CHCHD10, TRPT1, EPHA2, POFUT3,
MSMO1, S100A13, SGTB, PGM3, DAB2, TRIQK, TEF, RARB, CDKN1B, LIPH, GNS, POLR3D, TCF7L1, APOBEC3G, CUX1, LRP2BP, DGLUCY, EFNA1, GEM, RFPL4A, UVRAG, CDR2, TNFRSF10A, ACAD11, PLEKHA2,
ROPN1L, ACSF2, NRP2, GOLGA4, MAP3K13, TDRKH, ATF7IP, FOXN3, SLC1A3, SLC25A1, PDE4D, BLOC1S1, RAB6B, ZFHX4, DMAC1, HSPG2, PCGF2, GRAMD1B, LRRC75B, NUP210, R3HDM2, GRPR, WWP1, KISS1, POGZ,
LDOC1, RSRP1, MAN2B1, RFPL4AL1, SERTAD2, RETREG3, ARPC3, B3GNT3, TMEM53, MID2, APOBEC3D, IGFBPL1, TGFBR3, ITGA6, ADPRM, ESRP1, CKAP4, B4GALT4, AK3, BIRC3, SNRPD2, TSPAN13, TNIP1, ZNF143, ERAP1,
PTAR1, ID1, SLC11A2, CAPG, KLF9, RNF44, RBM7, GATA2, F11R, CTBS, POU2F1, NOL4L, ETS2, SIX1, BLVRB, VPS41, CAMK2D, PIM3, MPST, MXI1, CHRM3, INPP5B, GOLPH3L, S100A3, TSC22D2,
BTN2A1, ALDH2, ARL6IP5, RBM26, STEAP2, MAPT, PSMC6, GPR75-ASB3, VAMP8, FBXO36, RNF123, BTN2A2, ACSS2, SATB1, CCN1, USP3, INO80D, IFITM1, PPARG, BCKDHA, ATXN1L, SAMD4A, ACSS3, DDTL, GRAMD1C,
WFDC2, METRNL, USP2, CMTM7, PNPLA2, SIPA1L1, SEC61G, CACNA1A, TRAF3IP2, COG5, POLR1H, PPARGC1A, TBC1D10A, TPTEP2-CSNK1E, CCL2, PHF21A, NR1D2, TBC1D30, ARHGAP17, RPL36A, ZFP36L2, DLC1, CSRP1, CCDC28A, ASIC1,
SRPX, BACH1, PHLDA1, SSPN, CHMP5, TAGLN3, ZDHHC1, CLDND1, TSC22D3, FAM110A, DRAM2, RAD1, DEF6, CRY2, SIAH2, LRP1, DLG4, MYO6, DHRS1, DEPP1, NAV1, MFSD6, BMAL1, TOMM7, CTTNBP2NL,
SP6, HLTF, HBEGF, FIGN, PDGFA, NPC1, CRTC2, SACK1B, LATS2, TNFRSF10C, IFI27, TMEM167B, MFGE8, GRINA, DDT, MPZL2, OSMR, CDS1, HEBP2, KLHL15, RAP2C, GAB4, MLXIP, BLVRA, TTLL3,
GNAZ, CDK7, CISH, BLOC1S3, NR4A1, NKX2-1, HCFC1R1, MIEN1, TIAL1, IFI27L2, CNKSR3, STK17B, BCAT2, WDR59, OSER1, ZFP36L1, GABARAPL2, GPX4, MDFIC, LIF, ITGA5, CPEB2, GBP1, SPIDR, APOBEC3F,
LPCAT4, CCBE1, CERCAM, HEATR6, BTN2A3P, CELF2, RTN2, NISCH, NQO1, NFE2L2
